Oligosacchariduria
Homo sapiens, Human Phenotype Ontology gene annotations

Increased urinary excretion of oligosaccharides (low molecular weight carbohydrate chains composed of at least three monosaccharide subunits), derived from a partial degradation of glycoproteins.

Identifier: HP:0010471
Parent terms: is a Abnormal urine carbohydrate level
Child terms with annotated genes: Urinary excretion of sialylated oligosaccharides (1); Increased urinary disaccharide excretion (1); Increased urinary galactosylated oligosaccharide (1); Increased urinary N-acetylglucosamine-rich oligosaccharide level (1); Elevated urine glucose tetrasaccharide level (1)

Genes with this phenotype in their diseases (6):
- FUCA1 (alpha-L-fucosidase 1): fucosidosis (OMIM:230000)
- GAA (alpha glucosidase): Glycogen storage disease due to acid maltase deficiency, infantile onset (ORPHA:308552, very frequent)
- GNPTAB (N-acetylglucosamine-1-phosphate transferase subunits alpha and beta): Mucolipidosis type III alpha/beta (ORPHA:423461, very frequent)
- MAN2B1 (mannosidase alpha class 2B member 1): Alpha-mannosidosis, infantile form (ORPHA:309282, very frequent); Alpha-mannosidosis, adult form (ORPHA:309288, very frequent)
- OCRL (OCRL inositol polyphosphate-5-phosphatase): Oculocerebrorenal syndrome of Lowe (ORPHA:534, occasional)
- SNX14 (sorting nexin 14): autosomal recessive spinocerebellar ataxia 20 (OMIM:616354, 5/22); Intellectual disability-coarse face-macrocephaly-cerebellar hypotrophy syndrome (ORPHA:397709, occasional)

Genes in whose patients this phenotype was looked for and not seen (1):
- SLC35C1 (solute carrier family 35 member C1): leukocyte adhesion deficiency type II (OMIM:266265, 0/2)

Further genes annotated to more specific terms (4):
MANBA, NEU1, HEXB, GLB1
